Gene set: MP_ABNORMAL_AMNIOTIC_FLUID_COMPOSITION
Species: Mus musculus
Database: MSigDB 2026.2.Mm, Mammalian Phenotype Ontology
Description: any alteration in the expected chemical makeup of the watery liquid within the amnion that surrounds and cushions a growing fetus; normally, early in gestation, amniotic fluid is similar to maternal plasma, mainly water with electrolytes, and later in gestation, proteins, carbohydrates, lipids, phospholipids originating from the lungs, fetal cells, and urea are deposited in the fluid
Exact source: MP:0012172

Members (8):
- Hsd11b1 (hydroxysteroid 11-beta dehydrogenase 1)
- Slc43a2 (solute carrier family 43, member 2)
- Sult1e1 (sulfotransferase family 1E, member 1)
- Slc5a3 (solute carrier family 5 (inositol transporters), member 3)
- Emb (embigin)
- Pkd2 (polycystin 2, transient receptor potential cation channel)
- Pkd1 (polycystin 1, transient receptor potential channel interacting)
- Slc25a19 (solute carrier family 25 (mitochondrial thiamine pyrophosphate carrier), member 19)
